Stomach Carcinoma
Homo sapiens, DisGeNET, all sources

UMLS: C0699791
Class: Neoplastic Process

Score 0.3 or more (24):
CDH1, IRF1, ERBB2, FGFR2, MUTYH, CASP10, APC, ATM, ERBB3, KRAS, MET, PIK3CA, TFF1, STK11, BRAF, KLF6, UBR5, ATR, POLE, TCHP, MMP2, MMP9, SPARC, AXIN2

Score 0.1 to 0.3 (231):
BIRC5, ABO, MUC1, PRKAA1, PSCA, PLCE1, CHEK2, ZBTB20, GBA1LP, MTX1, JRK, PALB2, AFP, JAG1, AKT1, ALB, ALDH2, AQP3, RHOA, CCND1, BCL2, BMI1, BRCA1, CASP3, CAV1,
RUNX3, CCK, CD14, CD44, CDH17, CDKN1A, CDKN2A, CDX2, CEACAM5, CEACAM3, CEACAM7, CREB1, CTNNB1, CYP2E1, TIMM8A, DNMT1, DNMT3A, DNMT3B, DPYD, E2F1, EGF, EGFR, ELAVL2, EPHB2, ERCC1,
ERCC2, ERCC5, ESR1, EZH2, FHIT, FOXM1, FOXO1, MTOR, GAST, GLI1, GSTM1, GSTP1, GSTT1, HDAC1, HGF, HIF1A, HMGB1, HSP90AA1, IFI27, IFNG, IGF1, IGF1R, IL1A, IL1B, IL1RN,
IL2, IL4, IL6, CXCL8, IL10, IL11, IL17A, JAK2, KDR, SMAD4, MDM2, MGMT, MLH1, MMP1, MMP7, MMP14, MSH2, MT-CO2, MTHFR, MUC5AC, MYC, NFKB1, NME1, NOTCH1, OGG1,
SERPINE1, PCNA, PGC, ABCB1, PIK3CB, PIK3CD, PIK3CG, PKM, PLK1, PPARG, MAPK1, MAPK3, PSG2, PSMD9, PTEN, PTGS2, PVT1, S100A4, S100A8, CXCL12, SFRP1, SGCB, SNAI1, SOX2, SOX9,
SPP1, STAT3, AURKA, ZEB1, TERT, TFF2, TFF3, TGFB1, THBS1, THBS3, TIMP1, TLR2, TLR4, TNF, TP53, TWIST1, TYMS, VEGFA, VEGFC, VIM, WNT5A, XRCC1, XRCC3, CXCR4, HMGA2,
ARID1A, LGR5, DNAH11, PROM1, KLF4, ZEB2, YAP1, ZNRD2, OLFM4, DCTN6, HPSE, SMR3B, PTP4A3, RASSF1, TBC1D9, CUX2, SIRT1, TTC33, HPGDS, REM1, CD274, FOXP3, TMED7, CLDN18, FBXW7,
MEG3, ASH1L, GKN1, LRFN2, REG4, MTDH, CYTOR, IL17F, SLCO6A1, OARD1, UNC5CL, DEFB121, NEAT1, MACC1, TICAM2, GSTK1, MALAT1, MIR106A, MIR107, MIR125A, MIR126, MIR141, MIR143, MIR145, MIR146A,
MIR148A, MIR149, MIR155, MIR17, MIR195, MIR200C, MIR203A, MIR204, MIR21, MIR214, MIR221, MIR223, MIR25, MIR27A, MIR27B, MIR29A, MIR29C, MIR34A, MIR335, MIR338, MIR375, UCA1, MIR421, HOTAIR, TMED7-TICAM2,
COMMD3-BMI1, LINC02516, LINC02161, MTCO2P12, H3P23, H3P10

Score below 0.1, mostly text-mined (3465):
NAT2, ADH1B, DCC, ERCC4, FGFR1, GSTM2, HNF4A, IGF2, LEP, SMAD2, MCL1, ABCC1, PEBP1, PTPN11, FSCN1, TP73, FZD7, PDCD4, KRT20, SLC12A9, ACKR3, MIR10B, MIR144, MIR200B, MIR206,
MIR22, MIR222, PARP1, ANXA2, APEX1, FAS, CYP1A1, ERBB4, HLA-A, HOXA10, HSPA5, ICAM1, IGFBP3, LDHA, LGALS3, EPCAM, MECP2, MUC2, MYCL, PLAU, POU5F1, CCL2, ADAM17, TGFBR2, TIMP2,
TIMP3, BECN1, MBD2, ABCG2, POSTN, LILRB1, CHFR, AFAP1-AS1, GKN2, MIR122, MIR140, MIR152, MIR19A, MIR20A, MIR93, ZFAS1, MIR451A, POU5F1P3, POU5F1P4, CD24, CCAT1, AR, AREG, BRCA2, CCKBR,
CD34, CDK4, CDK6, CDKN2B, CCR7, CLDN4, DAPK1, ACE, TYMP, EGR1, EPHA2, ENO1, FGF2, FGFR4, GSK3B, STMN1, LGALS1, LTA, MRC1, CEACAM6, PRKAA2, PRKAB1, PRNP, SP1, SOCS3,
IL32, GDF15, SCO2, LRPPRC, TOB1, NDRG1, POLR1H, GDE1, AICDA, CIP2A, GAS5, MUC16, MIR130A, MIR182, MIR183, MIR23B, MIR31, MIR370, MIR495, MIR497, GHET1, ARHGDIB, BMP2, BSG, RUNX1,
CCNB1, CDKN1B, COX8A, CTLA4, EIF4E, FOXO3, GABPA, GATA6, CXCL1, HRAS, HSPA4, IL6ST, CXCR1, CXCR2, SMAD7, MMP11, MMP13, MUC6, NUCLEOLIN, NEDD9, NFE2L2, GNE, NOS2, LGMN, KLK10,
RELA, SATB1, SOD2, XPO1, SOCS1, TNFSF10, NRP1, SQSTM1, CD163, PAK4, NOD1, VAV3, KDM1A, SETD2, IL22, TLR9, EIF5A2, NOD2, TIPE2, FAT4, MAP1LC3B, ARHGAP24, ZEB1-AS1, LIAT1, MIR106B,
MIR185, MIR196A2, MIR212, MIR217, MIR30C2, MIR34B, MIR17HG, MIR302B, MIR340, MIR361, MIR494, MIR508, MIR675, AGT, AHR, ANXA7, FASLG, BAX, BGN, KLF5, CASP8, CCNE1, CD40, CDK2, CLIC1,
COL1A1, CPOX, CRKL, CRP, CCN2, DDIT3, NQO1, EPAS1, FASN, FGF9, VEGFD, FLT1, FLT4, FRZB, HMOX1, HOXA13, HPGD, CCN1, IL18, ILK, INHBA, ITGA5, ITGB1, CD82, RPSA,
LMX1A, LOX, MDM4, MIF, MSH3, MT2A, NOTCH2, SERPINB2, PDK1, SERPINB5, PRKDC, MAP2K7, PROX1, PTPN1, RAC1, RAF1, ROS1, S100A1, S100A6, S100B, SKP2, SLC2A1, SOX4, SST, PRDX2,
TGFBR1, TLR5, NR1H2, VDR, WNT1, RASAL1, IQGAP1, SPHK1, MSC, PDLIM7, COX5A, KLF2, RACK1, PRMT5, ARL6IP5, MRPL28, CXCR6, SUB1, UBE2C, KLF8, KLRK1, SULF1, ANGPTL2, BRD4, PRPF31,
NXT1, NOX4, DLL4, METTL3, CHPT1, SALL4, GFOD3P, DANCR, PCDH10, WNK1, IRX1, DHDDS, TET1, COL18A1, PPP1R1B, HAVCR2, IL33, FOXQ1, IL23R, MGR1, FOXK1, RNF180, MIR137, MIR18A, MIR181A2,
MIR192, MIR205, MIR210, MIR23A, MIR30C1, MIR320A, MIR133B, MIR135B, MIR148B, MIR196B, MIR378A, MIR381, MIR423, MIR425, MIR506, CDKN2B-AS1, HOTTIP, KLRC4-KLRK1, PCAT1, H3P9, ADH1C, ADRA1A, ADRA2B, ADRB2, AKT2,
ALDH1A1, ZFHX3, ATP4A, ATP4B, BRS3, CASR, CCND2, CD80, CD36, CD68, CDC42, CDK5, CDX1, ERCC8, CRK, VCAN, E2F3, EDNRA, ERCC6, ETS1, F2R, FAP, FN1, GAPDH, GATA4,
CXCR3, GPR42, GPX3, GSPT1, MSH6, HFE, HMGB3, FOXA1, HOXD10, HP, IGFBP7, IL4R, IL16, JUN, KISS1, KRT19, L1CAM, LAMC2, MAD2L1, MCC, MDK, MAP3K1, MRE11, MSI1, MT1JP,
MT-CO1, MTR, MXI1, MYH9, NPM1, YBX1, NR4A2, ODC1, PAEP, PAX3, PDGFRB, PHB1, PITX1, PLA2G2A, PLG, PTPA, PRKCB, MAPK8, PTK2, ROBO1, ROCK1, SELE, SOAT1, SRPK1, SSTR4,
STAT1, SYT1, TEAD4, TERF2, TFAP4, TGFA, TGFB2, THBS2, THBS4, THY1, TSPAN8, TOP2A, TPI1, HSP90B1, TRAF2, EZR, WEE1, YWHAZ, ZFX, TFPI2, SLC7A5, TKTL1, STC2, TNFRSF6B, HSPB3,
SEMA5A, PDCD5, LPAR2, AURKB, MTA2, ADIPOQ, TBPL1, DLEC1, HDAC6, CHAF1A, NET1, DLC1, CIB1, KHDRBS1, FSTL1, ANXA10, KLF12, KDM4B, USP22, DICER1, SIRT4, SUZ12, TES, DKK3, UHRF1,
ING4, GOLM1, WWOX, SMOX, UGT1A1, XAF1, LAPTM4B, ENAH, SEMA6A, KMT2C, GORASP1, SMYD3, FSD1, VTCN1, LIN28A, FSD1L, SNHG12, CMTM3, DAB2IP, FEZF1-AS1, CT83, CASC2, BCL6B, TINCR, SOX2-OT,
SNHG5, MIRLET7B, MIRLET7C, MIR132, MIR139, MIR181C, MIR198, MIR200A, MIR215, MIR219A1, MIR224, MIR29B1, MIR32, MIR34C, MIR383, MIR363, MIR146B, MIR193B, MIR501, MIR503, MIR532, MIR551B, MIR630, MIR638, SNHG8,
CASC11, SNHG16, MICA, SPRY4-IT1, CCAT2, ABL1, ASIC1, ADAM10, ADAR, ADM, AGER, ANGPT1, ANXA1, APRT, ASCL2, ATOH1, ATP12A, BST2, DDR1, CALR, CASP9, CD47, ADGRE5, CD151, CDC20,
CDKN3, CHEK1, CHRNA4, COL1A2, COL4A1, COL6A3, COL12A1, MAP3K8, CLDN3, CRMP1, MAPK14, CYP1A2, CYP19A1, BRINP1, DECR1, DUSP4, ECM1, S1PR1, EIF4EBP1, CTTN, EPHA1, EPHB3, EPHB4, ESR2, F2RL1,
FBP1, FGA, FGF4, FGF7, FLNC, FOS, FPR1, FRA7G, NR5A2, XRCC6, GPC3, GLDC, GLI2, GPI, GPER1, GTF2H1, HDAC2, HLA-DQA1, HLA-DQB1, HLA-E, HMGB2, HNRNPA1, HOXB7, HOXC10, PRMT1,
HES1, HSPB1, HSPB2, HSP90AB1, HTC2, ID1, INPPL1, INSR, PDX1, IRF6, ISL1, ITGAV, ITGB3, ITGB4, KIF2A, KIT, KRT18, LGALS9, TACSTD2, MAL, MBL2, MPO, MSMB, MST1, MST1R,
MSX2, MTRR, MUC4, NBN, NEK2, NEU1, NOS3, OPCML, TNFRSF11B, CLDN11, PAK1, PRKN, PAX5, PAX6, PBX3, PGK1, PIM1, PIN1, POLB, PPARD, PRKCA, MAP2K1, KLK6, HTRA1, PSMD10,
PTCH1, PTPN14, RAB1A, RAD51, RARB, RBM4, RBP2, RDX, RNASE3, RPS27, RRM2, S100A2, S100A11, CCL5, CCL22, SRSF1, SLC9A1, SLC16A1, SNAI2, HLTF, SMARCA4, SNCG, SOX11, SRI, SRF,
STAT4, STC1, SULT1E1, STIM1, AURKC, TAC1, TCF4, TERF1, TFAP2A, TGFBI, TIAM1, TLR1, TPR, CRISP2, XIST, XPC, XRCC5, YES1, ZIC1, ZKSCAN1, PCGF2, PRDM2, FOSL1, MLRL, RECK,
CUL4B, GEMIN2, PIK3R3, BHLHE40, TP63, TNFSF13, ADAM9, TRIM24, LATS1, CCNB2, DCLK1, PIWIL1, SOCS6, RPL23, NTN1, ATG5, KDM4A, HDAC9, HDAC4, EIF4A3, MTSS1, RBX1, AKT3, ABCB6, KIF20A,
WASF2, TNK2, AKR1A1, SPON2, CXCL13, SLC34A2, PDPN, STARD3, WWP1, PTENP1, SIRT2, SIRT3, CBX7, DAPK2, NUP62, SNHG1, POT1, LRIG1, CACYBP, GIT1, PYCARD, ADGRE2, DELEC1, GAL, ANGPTL4,
DCTN4, DACT1, ISYNA1, RAB14, IL23A, TRPM7, ASPN, PINX1, TUG1, ANO1, RPRM, TMPRSS4, SMURF1, CEMIP, CCAR2, IL21, GOLPH3, HHIP, GATM, FTO, MUL1, WLS, FBXO11, CDK5RAP3, SESN2,
TMPRSS13, FNDC1, SPZ1, LMLN, TP53INP1, CTHRC1, GSC, CBLL2, NLRP6, PRSS55, HOXA11-AS, DLX6-AS1, TRIM59, FEZF1, MIR128-2, MIR129-2, MIR134, MIR136, MIR142, MIR150, MIR186, MIR187, MIR188, MIR193A, MIR196A1,
MIR197, MIR19B1, MIR216A, MIR29B2, MIR301A, MIR30A, MIR30B, MIR331, MIR337, MIR376C, MIR4435-2HG, MIR429, MIR449A, MIR362, MIR20B, MIR490, MIR181D, MIR499A, MIR505, MIR483, MIR486-1, MIR455, RASSF10, SNHG20, MIR33B,
MIR584, MIR613, MIR647, MIR92B, MIR454, MIR744, MIR940, MIR708, MIR543, MIR874, MIR1284, MIR1236, LINC00673, GAPLINC, LINC01410, GACAT3, NAT1, ACACA, ACTB, ADCY3, ADH1A, ADH5, ADH7, ADORA1, ADRA1D,
ADRA1B, AP2A1, AGTR1, ALCAM, AKR1B1, ALK, ALOX15, ANGPT2, ANXA3, ANXA4, APBA2, XIAP, APOE, ARHGAP5, AXL, BAAT, BAG1, BCL2L1, BCL9, BCYRN1, BDKRB2, BDNF, BMP3, BMX, BTG1,
BUB1, BUB1B, C5AR1, CA9, CAD, CALCR, CALD1, RUNX2, SERPINH1, CBR1, CCNA2, CD247, CD74, CDK1, CDH11, CDH13, CDK7, CDKN1C, CDO1, CEBPB, CETN1, CKS2, CLCN3, CLU, CMA1,
CCR4, CCR6, CLDN7, CRAT, CREBBP, CRYAB, CRYZ, CSF2, CST4, CTAG1B, CTBP1, CTSK, CUX1, CYLD, CYP2C19, DAP, DCN, DDX5, DDX6, GSDME, DYNC1I1, DOK1, DPT, DPYSL3, ATN1,
DSC2, DUSP5, DUSP6, E2F5, EPHA3, EPHB1, EREG, F3, PTK2B, FBLN1, EFEMP1, FKTN, FDXR, GPC4, FHL1, FOXF1, FOXJ1, FOXS1, FLI1, FLOT2, FOLR1, FUS, FUT1, GALNS, GAS6,
GATA3, GGT1, GJA1, GJB1, GLO1, GLS, GNAS, GPX1, GRB7, HDGF, NRG1, HINT1, HK2, HLA-B, HLA-DOA, HLA-DRB1, HLA-F, HLA-G, HMGCR, HMMR, FOXA2, HOXA5, HSF1, HSPA1A, HSPA1B,
HTN3, MRPL58, IDUA, IGFBP1, IKBKB, ING2, CXCL10, IRAK1, IRF2, IRF3, ITGA2, ANOS1, KCNH2, KIFC1, KRT17, LCN2, LEPR, LIF, LIMK1, LOXL2, LUM, LYN, TM4SF1, MXD1, MAPT,
MAP3K5, MFAP1, MITF, MME, MMP3, MMP12, MOS, NUDT1, MUC3A, TRIM37, MYCN, MYO6, PPP1R12A, NCAM1, NELL1, NEO1, NEUROD1, NGF, NOVA1, NPC1, NRAS, ROR1, DDR2, NTSR1, OMP,
OPRD1, PRDX1, REG3A, PBX1, PCBP1, PCDH7, PCDH8, PDCD1, PDGFRA, PDHA1, PDPK1, PFKFB3, SERPINE2, PLAT, PLD1, PLXNA1, PODXL, POMC, PON1, POU5F1B, PPBP, PPP1R1A, PRKAR1A, PRKCI, RELN,
PSD, PSEN1, PSMB8, PTGS1, PTPN6, RAP1B, RAP1GAP, RARA, RB1, KDM5A, REG1A, RET, RNASE1, RNF2, RORA, RPL6, RPS15A, RTKN, S100A10, S100A12, CXCL5, SFRP2, SHBG, SHMT2, SIAH1,
SIAH2, ST6GAL1, SIX1, SLC1A5, SLC3A2, SLC5A5, SLC6A8, SLC7A1, SLC22A3, SLPI, SMARCB1, SOD1, SPINT1, SPOCK1, SRC, SRY, SSTR3, STAT5A, STAT5B, HSPA13, SULT1A1, SULT2A1, SUV39H1, TAFAZZIN, TCF3,
TCF21, TDG, TEAD1, TEK, TGFB3, TGM2, TNFRSF1A, TP53BP2, TRPC6, TSG101, TTK, TTR, TXN, UCHL1, UMPS, USF1, UTRN, UVRAG, VIP, WNT2, WNT6, WNT7A, WNT10B, XDH, XPA,
XRCC2, XRCC4, YY1, ZFP36, MZF1, BTG2, FZD5, DEK, AIMP2, KMT2D, YEATS4, CDR3, MIA, NCOA3, KDM5D, AXIN1, FZD1, SPOP, ULK1, NR0B2, CUL4A, OGT, CDK10, DENR, DYNLL1,
TNFRSF10B, TNFRSF10A, CCN6, CCN5, CCN4, HDAC3, NR1I2, FUBP1, F2RL3, DOK2, GPRC5A, CLDN1, DIRAS3, MTA1, ATG12, SCAF11, BUB3, NHERF2, GRAP2, ADAMTS1, CLOCK, KLK4, VGLL4, SEMA3E, STARD8,
KMT2B, PCLAF, BMS1, SCRN1, MELK, MFN2, USP3, REC8, PTBP3, KCNE2, HDAC5, BCL2L10, DNM1L, ACTR2, TRIM28, MSLN, SPRY2, STUB1, CLEC4M, TUBB3, PIAS3, MERTK, AHSA1, PDLIM5, IGF2BP3,
SPINT2, CD226, USP39, KDM5B, IQGAP2, HSPH1, WASF3, PPP1R13L, TSPAN9, MMP24, EHMT2, RALBP1, BTG3, ERP29, STIP1, FERMT2, IL24, KLK11, CNMD, TRIM31, ESM1, WDR5, CORO1A, GALNT5, RASSF8,
ECD, NID2, RUFY3, DKK1, KDM2A, SPART, KDM6B, EPB41L3, WWC1, SASH1, SIRT5, NNT, ARL2BP, CORO1C, TRIM29, TMEFF2, CADM1, TFIP11, TNFAIP8, BRMS1, LETMD1, RNF19A, OLFML2B, WWTR1, RAI14,
POLDIP2, FBXL5, EHF, NOX1, AGO2, IL17B, RBMS3, RABGEF1, TMEM97, MCAT, DLL1, MCTS1, RACGAP1, RMC1, DNMT3L, ERO1A, STOML2, IL21R, TRAT1, DERL2, APIP, NDUFA13, ADIPOR1, TRIM17, LINC00328,
EGFL7, LEF1, TNFRSF12A, FZR1, DTL, SIRT7, SIRT6, LARP7, PRR13, DDIT4, UGT1A7, SYTL2, TENT5C, RNF43, ATG16L1, AGGF1, PHF10, ZNF654, TRPV6, VEZT, ITLN1, PRR11, IL26, PBK, SULF2,
PCDHB9, TM9SF3, AKR1B10, CIAPIN1, TIGAR, CD248, PAK5, VANGL2, ERGIC1, S100A14, SCYL1, NDRG2, HACE1, SYT13, ANKRD36B, HAMP, RPRD1B, PRDM16, PCGEM1, PBLD, VSIR, POPDC3, NOC3L, SOX17, COP1,
CENPH, NDRG4, MARCKSL1, GGCT, MMP28, FA2H, BIRC7, PAGR1, TBL1XR1, CLIP4, FBXO31, GRHL2, MUS81, CXXC4, WNT10A, PDCD1LG2, CD276, SLC19A3, SRCIN1, CMIP, ZFP91, NECTIN4, TCF7L1, CDCA3, CCDC8,
LOXL4, HOPX, GLIS2, RIOX2, MFSD2A, SNHG7, NKD2, SCIN, WNT3A, ZFAND4, PRRT2, SLC52A3, FBXO32, ANIB1, RAB3IP, MSI2, LINC00628, RBM45, CLDN23, MUC17, MDP1, PDIK1L, BTLA, MAGEB6, RASSF6,
DDX53, MLKL, TIGIT, NAIF1, MPEG1, CTAG1A, H19, HNF1A-AS1, LYPD5, ZFP82, HOXA-AS2, SNHG15, TFAP2E, VSIG1, NANOGP8, SNHG17, LIN28B, CASC15, MIRLET7D, MIRLET7E, MIRLET7I, MIR100, MIR127, MIR129-1, MIR130B,
MIR154, MIR199A1, MIR199A2, MIR28, MIR296, MIR33A, MIR95, MIR99B, MIAT, MIR302C, MIR324, MIR326, MIR328, MIR367, MIR371A, MIR372, MIR374A, CISD2, MIR377, MIR379, MIR424, MIR448, MIR18B, MIR433, MIR409,
MIR491, MIR202, MIR524, MIR519D, SNHG6, PGA3, CRNDE, MNX1-AS1, NORAD, GGTLC5P, MIR545, MIR574, MIR585, MIR593, MIR598, MIR646, MIR663A, LINC00460, GGTLC3, GGT2P, HULC, NBAT1, GGTLC4P, TDRG1, MIR876,
MIR873, MIR938, MIR885, MIR760, MIR365B, EGOT, IQANK1, MIR1225, LINC00941, MIR1915, MIR1296, MIR1256, MIR1258, MIR1207, MIR1297, MIR1271, MIR1179, ZEB2-AS1, MIR761, MIR449C, CBR3-AS1, LINC01234, LINC00665, MIR4455, MIR4795,
NNT-AS1, MIR5590, TRERNA1, LINC01939, PANDAR, LSINCT5, BLACAT1, CASC9, PRNCR1, TP53COR1, CDR1-AS, LOC110283621, H3P47, ABL2, ASIC2, ACHE, ACLY, ACO2, ACP1, ACP5, ACTN4, ACYP2, ADAM8, ADARB1, ADD1,
ADH4, ADH6, ADORA2A, GRK2, AEBP1, AGA, AHSG, AIF1, ALOX12, ALOX5, ALPP, ALPG, AMD1, AMY2A, ANG, ANPEP, ANXA5, ANXA11, APAF1, APBA1, BIRC3, APOC1, APP, AQP4, TRIM23,
ARF1, ARF6, RHOB, ARR3, STS, ARSF, ASNS, ASS1, ATF4, ATP6V1A, ATP7A, ATRX, AVP, AZGP1, B2M, ADGRB1, BAK1, NKX3-2, BCAT1, BCHE, BCL2A1, BCL6, CEACAM1, BID, CXCR5,
BMP1, BMP4, BMP8B, BMPR1A, BOK, FOXL2, ZFP36L2, BTC, KLF9, BTF3, BTK, C1QBP, C3, C4BPA, VPS51, CA8, CA11, CALM1, CALM2, CALM3, CANX, CAPG, CAPN1, CAPN2, CAPZA1,
CAST, CASP1, CASP7, CAT, CBFB, CBS, CCKAR, KRIT1, CCNG1, CCNG2, CCNH, FLVCR2, CD1D, CD8A, CD8B, CD9, CD19, CD28, CD33, CD59, CD63, CD81, LRBA, CDC6, CDC27,
CDH3, CDH4, CDH5, CDK9, CENPF, CFTR, CGA, RCC1, CHD1, CHGA, CHI3L1, CHRM2, CHRM3, CHRNA3, CHRNA5, CHRNB2, CKB, CISH, CLK2, CLTB, ABCC2, CNC2, PLK3, CNN2, CNN3,
CNTN1, COL4A2, COL5A1, COL5A2, COL10A1, COL11A1, COL11A2, COMT, COPA, CPT1A, CSE1L, CSF1, CSF1R, CSF3, CSF3R, CSK, CSNK2A1, CSRP2, CST1, CST6, CSTB, CTAA1, CTBP2, CTNNA1, CTNND1,
CTSB, CTSD, CTSE, CTSZ, CX3CR1, CXADR, CYBB, CYP2B6, CYP2D6, CYP3A4, DAB2, DACH1, CD55, DAPK3, DAXX, DCX, DDB2, DDC, DHX15, DEFB4A, DHPS, DLD, DNASE1, TRDMT1, DOCK1,
DPP4, DRD2, DSG2, DSP, SLC26A2, HBEGF, DTX1, DUSP1, DUSP9, E2F2, E2F6, ECE1, ECHS1, ECT2, LPAR1, EDN1, EDNRB, EEF1A2, EEF1G, EEF2, EFNA1, EFNA2, EFNB1, EFNB2, MEGF8,
EGR2, EIF4A1, ELAVL3, ELF3, ELK1, ELK4, MARK2, EMP1, EMP3, EMX2, EP300, EPHA5, EPHA8, EPHB6, EPHX1, EPO, ERCC3, ESRRG, ETS2, ETV4, EYA1, F2, F2RL2, FABP1, FABP3,
FABP5, ACSL4, FAT1, FAU, FBLN2, FCGR2A, HCN2, FEN1, FES, FGB, FGF13, FGFR3, FGG, FGL1, FH, FKBP4, FKBP5, FOXF2, FOXI1, FOXC2, FLG, FLNA, FLNB, FLT3, FOLR2,
FOSB, FPR2, FRA16D, FUT2, FUT3, FUT4, FUT5, FUT6, FZD2, GAB1, GAGE7, GALE, GALNT1, GALNT2, GAS1, GATA2, KAT2A, GDF1, GDF2, GEM, GFPT1, GHSR, GJA4, GJA8, GJB2,
GLB1, GCLC, GLG1, GLI3, GLUL, GNAQ, GNAT1, GNB3, GOLGA2, SFN, PRLHR, GPR35, GPR37, GPX2, GRN, GRIK2, GRIK3, GRIN2B, GRINA, NR3C1, GRP, PDIA3, GSTA1, GSTA3, GSTM3,
GSTZ1, GTF2A1, GTF2H4, GUCY2C, GUSB, GZMA, HAS1, HCK, HCRT, HCRTR1, HDC, HELLS, HIC1, HK1, HLA-C, HLA-DQA2, HMGA1, HNRNPA2B1, HNRNPC, HNRNPD, HNRNPK, TLX1, HOXA@, HOXA1, HOXA9,
HOXA11, HOXB5, HOXB8, HOXB9, HOXC6, HOXC9, HOXD3, HOXD9, HPD, HPN, ERAS, AGFG1, HRH2, HSD3B1, HSD11B2, HSD17B1, HSD17B2, HSPA2, HSPA8, HSPA9, HSPD1, TNC, ICAM2, IDH1, IDH2,
IFIT2, IFNA1, IFNA13, IFNAR1, IFNB1, IFNGR1, IFNGR2, IFNW1, IFRD1, IGFBP2, IGFBP5, IGFBP6, RBPJ, IHH, IL2RA, IL6R, IL7, IL9, IL12A, IL12RB1, IL12RB2, IL13, IL15, TNFRSF9, FOXK2,
ILF2, ILF3, INCENP, IDO1, INS, INSIG1, INSL3, IRS1, ITGA1, ITGA3, ITGAX, EIF6, ITGB5, ITGB6, ITK, ITPR3, JAK1, JUNB, JUND, KCND2, KCND3, KCNH1, KCNMA1, KCNQ1, KIR3DL1,
KNG1, KIF11, KPNA2, KRT1, KRT6A, KRT7, KRT8, KRT15, LAG3, LAMA4, LAMB3, LASP1, LBP, LGALS3BP, LGALS7, LIFR, LIG3, LIG4, FADS1, LLGL2, LMNA, LMO1, LNPEP, LOXL1, LPA,
LRP6, LRP5, LTBP2, LY6E, LYZ, CAPRIN1, MARCKS, SMAD1, SMAD3, MAGEA1, MAGEA3, MAGEA4, MAGEA6, MAT2A, MBS1, MCAM, MCM2, MEF2D, MFAP2, MELTF, SCGB2A1, MGAT5, CD99, MICB, MKI67,
MLF1, KMT2A, FOXO4, NR3C2, MMP10, CD200, MSX1, MT1F, MT3, MTAP, MT-CYB, MT-ND3, MUSK, MMUT, MYB, MYBL2, MYD88, MYLK, MYO5B, MYOD1, NAB1, NAGLU, NASP, NCF2, NDUFB6,
NEK3, NEU2, NF1, NFKB2, NFKBIA, NFKBIB, NGFR, NME2, NQO2, NODAL, NONO, NOS1, CCN3, NPR1, NPTX1, NT5E, NTF4, NTHL1, NTRK1, NTRK2, NTRK3, ROR2, NTS, NUCB2, NUP98,
OAZ2, OPRM1, OSM, OTX1, P2RX7, P2RY2, P2RY6, P4HB, PAWR, PCBP2, PCCA, PCDH9, SERPINA5, PCSK2, PDCD2, PDE4D, PDGFA, PDK3, PDYN, PECAM1, SERPINF1, PFN1, PGR, PHF2, SERPINA1,
SERPINB6, PIK3R1, PKD1, PLAGL1, PLCD1, PLOD2, PLS3, PLXNB3, PML, PMP22, PMS2, PNMT, POLR2A, PON2, POU2F1, POU2F2, PPARA, MED1, PPAT, PPIA, PPIB, PPP1CA, PPP2CA, PPP2R5E, PRKCH,
PRKCZ, MAPK7, MAPK9, PRSS3, PSAP, PSEN2, PSMA1, PSMA7, PSMC3, PSMD1, PSMD2, PSMD4, PSPH, PTBP1, TAS2R38, PTGDS, PTGER3, PTGER4, PTK6, PTK7, PTN, PTPN3, PTPN4, PTPN9, PTPRC,
PTPRCAP, PTPRG, PTPRH, PTX3, PVR, NECTIN1, PXN, RAB13, RAB27A, RAD51B, RANGAP1, RAP1A, RAPSN, RARRES1, RARRES2, PLAAT4, RASGRF1, RBBP4, RBBP6, RBBP8, RBM3, OPN1LW, REN, UPF1, REV3L,
RFC1, RFC3, RGS2, RGS3, RMRP, BRD2, RNF6, RNH1, ROBO2, RORC, RPA3, RPE65, RPL10, RPL11, RPL34, RPN2, RPS6, RPS6KB2, RPS7, RPS12, RPS13, RRAS, RRM1, RXRA, S100A3,
S100A7, S100A9, VPS52, SAI1, TSPAN31, SAT1, ATXN1, SCN7A, SCN9A, SCNN1B, CCL4, CCL18, CCL20, SDC1, SDHC, SET, SFRP5, SRSF6, SRSF7, SGK1, SGTA, SH3BGRL, SHC1, SHH, ST3GAL3,
STIL, SIPA1, SLC1A2, SLC2A4, SLC4A1, SLC6A6, SLC8A1, SLC11A1, SLC12A3, SLC19A1, SLCO2A1, SLC22A1, SLIT3, SMARCC1, SMARCC2, SMARCE1, SMN1, SMN2, SMO, SNRPA, SNX1, SOX1, SOX5, SOX10, SOX12,
SPG7, SPTAN1, SSRP1, SSTR1, ST13, ST14, STAT6, STAU1, STX1A, SYK, TACC1, TACR1, TAGLN, MAP3K7, TBL1X, TBX2, TCEA1, TBX3, HNF1A, TCF7, TCF7L2, TCF12, TCN1, TEP1, TFRC,
TGM1, TH, THBD, THRA, THRB, TIA1, NKX2-1, TK1, TKT, TLE1, SEC62, TLR3, TM7SF2, TMPO, TMSB4XP8, CLEC3B, TNFAIP2, TNFAIP3, TNFRSF1B, TNNI2, TPD52L2, TRAF3, TRAF5, TRAF6, HSP90B2P,
TRPC1, TRPM2, TNFRSF4, UBA52, UBB, UBE2N, SUMO1, UGCG, UGT1A, UGT2B15, UPP1, UQCRC1, UQCRFS1, KDM6A, VASP, VAV1, VAV2, VCAM1, VCL, VCP, VIPR1, VLDLR, VWF, NSD2, WNT3,
WNT7B, WNT8B, WNT2B, WNT9A, WRN, WT1, XBP1, ZFPL1, ZNF3, CNBP, ZNF70, ZNF143, TRIM25, ZNF208, ZNF217, BSND, DAP3, PAX8, SEMA3B, REEP5, NTT, FZD3, SEM1, ST7, NR4A3,
CUBN, ADAM12, RASSF7, CSRP3, USP5, AKAP1, GDF5, TAM, USP9X, KDM5C, H4C9, BAP1, FZD6, FZD8, FZD9, H4C1, H4C4, H4C6, H4C12, H4C11, H4C3, H4C8, H4C2, H4C5, H4C13,
H4C14, MAD1L1, SPARCL1, TAGLN2, SNHG3, STK24, KLF11, SMARCA5, PPM1D, LIPF, ELP1, IFITM1, YBX3, CBX4, BARX2, PPFIA3, LMO4, PIAS1, TCAP, PDXK, MADD, CASK, STK16, TNFSF11, KLF7,
USO1, AKR1C3, NCOA1, LAMTOR3, TNKS, EIF3A, EIF3B, EIF3D, EIF3H, EIF4G3, PEA15, ABCC3, MBTPS1, CTSF, ADAM19, GPAA1, RIPK1, TNFSF14, ADAM23, ADAM20, TNFRSF14, RIPK2, FADD, DLK1, FBP2,
TNFRSF11A, IL18R1, CDKL1, BANF1, FGF18, GGH, CFLAR, ALKBH1, AKAP4, APLN, PER2, MTMR3, MTMR2, SGCE, BTRC, LIMD1, NOL3, CDKL2, BAZ1B, PRC1, SYT7, CLDN6, CLDN2, PKMYT1, USP14,
USP10, NMI, SLC16A4, SLC16A3, RABEP1, NEURL1, EXO1, PCSK7, EBAG9, IL33R, OSMR, ARHGEF2, RASSF9, DDX21, DEDD, SLC16A7, HACD1, PTTG1, AIMP1, COPB2, TAOK2, SLIT2, ITGBL1, FADS2, HAND1,
ITM2B, MAP4K4, RASAL2, ROCK2, MAPK8IP1, KIF23, ADAMTS4, ADAMTS2, GAL3ST1, BAG4, BAG3, TP53I3, NRG2, CXCL14, MRPL33, MACROH2A1, NR1D1, APOBEC3B, AKAP12, CYTIP, FEZ1, IKBKE, CTR9, MDC1, IPO13,
KNTC1, TOX, RASSF2, PIEZO1, DLGAP5, KEAP1, TRIM14, NUAK1, ARNT2, KIF14, SLC23A2, TNFSF15, NR1I3, HNRNPDL, ABI1, PDCD6, BCL2L11, FRAT1, TROAP, RANBP9, UBA2, NR1H3, ARPC1B, ACTR3, TSPAN1,
ARPC2, ARL4C, BCAP31, NAMPT, G3BP1, EBI3, PSME3, TRIM13, RCAN2, HNRNPR, ABCC4, EFS, MARCHF6, DLEU1, CCNO, TNIP1, CRISP3, SMYD5, CITED2, IRF9, NDC80, IFITM3, RAPGEF3, RBM14, MCRS1,
FAM3C, GPNMB, TACC3, PIBF1, HOXB13, NXF1, CAP2, CAP1, CRTAP, ENOX2, SEMA4D, SEMA3C, KAT5, UBD, ANP32B, PROCR, SORBS1, IFITM2, PAIP1, TRIM3, SPAG5, TRIM16, IGF2BP2, CAMKK2, KHDRBS3,
CELF1, CELF2, TNFSF13B, EBP, DLL3, PLK4, GIPC1, PLK2, GJB6, HCST, PPARGC1A, MALT1, SUGT1, GADD45G, MAGED2, LMAN2, RAB40B, CKAP4, COPS6, RAB32, KIF2C, LILRB4, ATF7, RAB35, RAB31,
PIM2, UPK1A, WWP2, ADAM29, ADAMTS8, ADAMTS5, PRSS23, KRR1, EMILIN1, BTN3A2, PTPRT, FAF1, KAT7, HHLA2, PSIP1, WDHD1, LZTS1, MAP4K1, WIF1, FZD10, GALNT6, ZHX1, PTGDR2, ATXN2L, OIP5,
COG2, IKZF3, MRAS, CRIPTOP6, PHLDA1, DLGAP4, RAB11FIP2, PPM1E, MORC2, MMRN1, MAPRE1, RAB18, PTGR1, TRIM32, TPX2, USP33, MYT1L, ZNF609, PEG10, ZC3H13, ARHGAP26, KIF1B, SARM1, PLXND1, PHF8,
CIC, KANK1, FBXL7, GSE1, RRS1, RHOBTB2, ADGRL2, UBR2, ICOSLG, SATB2, NEDD4L, UBR4, FRAT2, OTP, CBX5, ETHE1, SEC11A, PES1, KAT6B, SRRM2, PRAME, SEC14L2, GTPBP4, PADI4, DDAH1,
SMUG1, RIGI, FAM215A, PRKD3, GSPT2, GABARAPL1, IL17RA, RAB3GAP2, SPDEF, BAMBI, TAFA5, PRDX5, FBXL2, TRIM58, SOSTDC1, CLIC4, SYF2, KANK2, NUDT13, SH2B1, KRT23, CHD5, SETBP1, APPL1, KLK13,
NOC2L, SENP3, PITPNC1, DGCR5, FBXO2, PTTG3P, FBXO24, FBXO8, TINF2, MYCBP, HSPB8, GNL3, SEZ6L2, TIMM9, LATS2, IL36RN, MYEOV, GAGE12I, HAVCR1, PABPC1, DNAJC2, FOXD3, LAT, PELP1, SND1,
ANKRD1, MTBP, BBC3, DKK4, GLS2, IL37, PCDH17, SRPX2, DIMT1, TOX3, DESI1, SGSM3, TRAC, NOB1, HIPK2, KLF15, ATAD2, UBE2T, LINC00339, TBK1, PRSS50, TMOD4, CARD10, YPEL1, ICOS,
IL19, UBQLN1, DONSON, RHOD, NOP53, TBX21, VSX1, CXXC1, PIK3R4, KLK12, COPS7A, F11R, BHD, DESI2, SH3GLB1, A4GNT, SDF4, SERPINA10, PLEKHO1, NUSAP1, MZB1, CLEC1B, SPMAP2, TIMMDC1, KCNK9,
ARMCX1, SLC25A37, RSRC1, ZBTB7A, WT1-AS, ZMYND10, PLA1A, PPME1, SNX9, VGLL1, RNF138, PRRX2, HSD17B7, NOP16, HIKESHI, UFC1, GTSE1, CXXC5, VTA1, RAB6B, HDAC7, UFM1, CYRIB, AZIN1, MED15,
NBAS, LSR, PPIL1, MPC1, SUFU, RAB23, CAB39, CMPK1, WBP11, TMEM8B, CDK12, INPP5K, STK26, MAP3K20, MYOZ2, IL17D, DUOX1, LINC00111, MRPL39, NANS, TREM2, TERF2IP, SSH1, ANLN, FBXW5,
RBM47, ING3, UGT1A10, UGT1A8, UGT1A6, LZTFL1, CCNJ, HES2, UGT1A4, MPHOSPH8, TRIM44, BTG4, TET2, TRIT1, GIPC2, ANKRD49, ALKBH5, SLC66A1, CYP2W1, CMTM6, BPNT2, ODAM, C1orf56, GID8, PARPBP,
MARCHF1, ANKRD40CL, USP47, FKBP14, RNF31, KIF26B, SDAD1, CEP55, PRMT6, RIF1, KIRREL1, IMP3, TMEM100, SLC29A3, CHDH, STYK1, IMPACT, LGR4, ZNF331, TNFRSF19, SAGE1, TRIM36, MAML3, IL17RB, ENOSF1,
VPS50, OTUB1, NLRP2, DDX27, URGCP, LIMS2, IARS2, TENM3, WDR11, CNDP2, CCAR1, NGLY1, CACNA2D3, DCP1A, ST6GALNAC1, KDM3A, PAG1, DCAF6, SELENOS, WWC3, HDAC8, GSDMB, LMO3, ACSS2, DMAP1,
KLHL7, MYDGF, PCDHGA9, PCDHA@, SUSD2, CTNNBL1, PARD3, DNAJC12, LINC00470, MUC13, AKIP1, RETN, SLC2A4RG, TCIM, UBQLN4, PNO1, PMEPA1, SMYD2, CEACAM19, ADAMTS9, PDXP, TWSG1, PCBP4, KNL1, PNPLA2,
PDSS2, CD177, PELI2, ZNFX1, ARFGEF3, RAB22A, NDRG3, GRAMD1B, AHRR, MTUS1, ELAPOR1, STAMBPL1, IFT80, DOCK6, ZNF471, ZBTB2, LRRN1, USP28, ZBTB4, EPB41L5, CHD8, DENND1A, SFMBT2, PRX, METTL14,
GBA3, TRIB3, RAB40C, CXCL16, CREBZF, DLGAP3, SINHCAF, ABRACL, TRPV4, LGR6, AFAP1, TGIF2, MIIP, FKBP10, PKNOX2, SLC17A9, CLSPN, TP53AIP1, NCAPG, IRF2BPL, STRA6, ROBO3, ARHGEF28, RHBDF1, MMP25,
GREM2, RGS18, DCLRE1C, CSMD1, CPEB1, ANAPC1, TMPRSS3, NUCKS1, CCDC136, GAREM1, FNDC3B, MICAL1, NIBAN2, MRPL41, STK33, ZBTB10, DDRGK1, LRFN4, NUP37, DCTPP1, CARD14, RNF26, MBOAT7, DHRS11, CENPO,
HMGN5, SLC52A2, CORO7, TCTN1, ACSS3, HMBOX1, NEIL1, ZDHHC14, IPO4, SUV39H2, ELMO3, GSDMD, SHCBP1, VASH2, EHMT1, CAMKMT, ZMYM1, CCDC134, DENND2D, MINDY3, DGLUCY, SEMA6D, TUBA4B, TRIM46, ZNF703,
FRAS1, MYCT1, RUNX1-IT1, RUFY1, FLAD1, CPEB4, ULBP1, ADAM33, COASY, ITIH5, TAS1R1, KDM7A, SETD7, POLR1HASP, EGFL8, ILKAP, HM13, SGPP1, SLC38A1, MAGED4B, TXNDC5, PDRG1, SACK1D, CAB39L, NUAK2,
TLR10, NETO2, VANGL1, KRTAP1-1, SOX7, BCL2L12, FAM107B, TRAPPC9, CALN1, TLCD3B, ITCH, ANGPTL6, KLF16, BRIP1, HORMAD1, USP44, ZNRF3, NLRC5, POLDIP3, ING5, WDR83, GINS4, BRMS1L, DOT1L, ZMAT1,
MAK16, MAP1LC3A, AFAP1L2, KISS1R, CCDC62, KDM2B, FOXD2-AS1, ARHGAP5-AS1, ORAI1, SPPL2A, ATAD1, ARHGEF39, ZNF382, SLC35B4, FIBCD1, MASTL, MAEL, TNS4, MIR22HG, SLC22A16, DIXDC1, LBX2, TSLP, KLHL6, SYT8,
HS6ST2, DCAF15, MED30, TMEM41A, AOC4P, LINC00473, SPOCD1, GUSBP11, RNF185, ISX, WDR20, CHRDL1, GGTLC1, SCGB3A1, SPECC1, DTD1, DNER, PGAP3, LEMD1, MRFAP1, CGB5, EGLN2, EGLN3, CAVIN3, SAT2,
CMTM7, CDCA5, TMEM106A, LINC00313, B3GALT5-AS1, NLRP3, TIRAP, CARD16, LMTK3, TUBGCP5, OSBPL8, C1QTNF6, ATG4A, ODAD3, BATF2, DIRC1, DCD, TWIST2, ANTXR2, PIK3AP1, MMP21, GSTO2, CPXM2, TMEM45B, NXPE2,
TMEM52B, NEDD1, H4C16, ANKRD9, SOCS4, PAQR4, KRT40, TIPE1, GJB4, TSACC, IQGAP3, VSTM2L, CMPK2, SGPP2, OSR1, CD200R1, DCBLD2, SCLT1, PDCL2, IL31RA, VPS37A, UBXN2B, PIP5KL1, S100A16, CTCFL,
BRI3BP, ROMO1, LINC00261, ISM1, ZNF280B, CACUL1, PIWIL4, LAYN, ZNF664, LINC00477, PTGR2, PWAR1, NRG4, LINC00052, CMTM4, ARHGAP27P1, ZNF418, LYPD4, LINC00662, SLC60A1, LDC1P, LBX2-AS1, GPR155, SGO1, IGSF11,
PAQR3, CREBRF, MARVELD2, AMOT, PEBP4, ESCO2, LRATD2, LINGO2, DEUP1, SLC5A8, MDGA2, SLFN5, BHLHA15, ADAMTS15, BICDL3P, PRXL2C, ARID2, APOBEC3A, FBXO45, CENPX, RAB12, CCDC125, HIPK1, SFTA1P, MED19,
CCNY, VWCE, SKA1, DOK6, MARCHF8, KDM1B, JAZF1, SACK1B, SLC29A4, MAPK15, IL27, NEIL2, HCG27, RICTOR, EBF3, CERS6, MSRB3, EPGN, HSPA12A, IS1, ADGRF1, IFNL2, SBF2-AS1, P4HA3, HECTD4,
PRECSIT, LINC00324, PICART1, NEK8, CXCL17, WDR62, LINC00319, TUSC7, CCDC66, PHACTR2-AS1, TUSC1, MT1DP, TAS2R64P, BRINP3, MAP3K20-AS1, ARSI, RSPO2, NCCRP1, HSD17B13, IRGM, PWAR4, ARPIN, ZACN, IRF2BP2, NCR3LG1,
ASPG, LINC01116, AQP12A, KMT5A, TMEM220, LINC01138, VGLL3, CSAG3, SMIM10L2A, MIR100HG, BCAR4, FENDRR, TOB1-AS1, LINC00668, HAGLR, C3orf85, LDLRAD2, LINC01194, MIRLET7A1, MIRLET7A2, MIRLET7G, MIR10A, MIR124-1, MIR147A, MIR15A,
MIR15B, MIR16-1, MIR184, MIR191, MIR19B2, MIR211, MIR219A2, MIR24-2, MIR26B, MIR299, MIR302A, MIR7-1, MIR7-2, MIR7-3, MIR9-1, MIR92A2, MIR96, MIR99A, BLID, PIM3, PRDM16-DT, PIWIL3, KRT19P3, MIR302D, MIR330,
MIR339, MIR342, MIR345, MIR369, MIR373, SUMO1P3, MIR376A1, MIR384, MIR422A, DUXAP8, DUXAP9, DUXAP10, MIR31HG, H4C15, MIR452, MIR410, MIR376B, MIR485, MIR488, MIR511, MIR498, MIR518C, MIR500A, MIR502, MIR504,
SNORA21, MIR484, MIR487A, SLC7A11-AS1, CERNA2, FLVCR1-DT, PURPL, SMIM10L2B, GAGE12G, GAS6-AS1, SCFV, CXADRP1, PRB2, LGALS7B, MIR539, MIR544A, MIR411, MIR558, MIR564, MIR567, MIR570, MIR573, MIR575, MIR577, MIR582,
MIR588, MIR589, MIR590, MIR592, MIR596, MIR599, MIR600, MIR601, MIR603, MIR604, MIR605, MIR608, MIR615, MIR616, MIR618, MIR622, MIR623, MIR625, MIR628, MIR632, MIR633, MIR634, MIR637, MIR645, MIR650,
MIR652, MIR654, MIR658, MIR660, LINC00165, MUC5B, LINC01433, MAGED4, OIP5-AS1, STXBP5-AS1, CCR2, GAGE12C, GAGE12B, GAGE12E, MIR758, MIR802, HPP1, PWRN1, GAGE12F, SNORD105B, MIR300, VTRNA2-1, MIR877, MIR665, MIR374B,
MIR301B, MIR922, MIR935, MIR509-3, MIR937, MIR944, MIR190B, MIR933, MIR939, VPS9D1-AS1, MSTO2P, MIPEPP2, AGAP2-AS1, RAB6C-AS1, INSYN2B, FOXO6, GAGE12D, MIR1224, MANCR, GACAT2, H3P36, TONSL-AS1, ADPGK-AS1, LOXL1-AS1, TMEM238L,
DEFB4B, MIR1265, MIR1286, MIR1275, MIR1182, MIR1292, MIR1246, MIR1247, MIR1298, MIR1229, MIR1269A, MIR1294, MIR1306, MIR1266, MIR664A, MIR1281, MIR1304, MIR1290, MIR1303, NCRUPAR, SLC25A5-AS1, MIR718, MIR711, LINC02532, MIR4317,
MIR3174, MIR4270, MIR3129, MIR4295, MIR3189, MIR4284, MIR4268, MIR4308, MIR4262, MIR4269, MIR3664, LINC01133, MAGI2-AS3, LUCAT1, HMGA1P4, LINC00958, HOTAIRM1, RNF32-DT, OCLN, PCAT6, LINC00629, GIHCG, TTN-AS1, ADAMTS9-AS2, LINC00707,
EGFR-AS1, LINC01606, RBM14-RBM4, MIR4668, MIR4728, MIR4513, MIR4665, MIR3064, MIR4429, MIR3978, MIR2392, DNM3OS, HPPD, MIR5003, SWINGN, RB1-DT, MACC1-AS1, FALEC, HOXC-AS3, LINC-ROR, PTCSC3, APOBEC3A_B, CTXND1, LINC01436, FOXP4-AS1,
NPTN-IT1, PTENP1-AS, LINC01793, LINC01254, LINC01524, LINC01303, NALT1, TRPM2-AS, MEF2C-AS1, ETS1-AS1, LNCNEF, RASSF1-AS1, MIR6506, MIR6852, MIR6856, MIR6807, MIR6884, CSAG2, LOC102724197, HAGLROS, LINC01419, GACAT1, IRAIN, LNCOG, SKAP1-AS2,
MYOSLID, VPS13B-DT, UBE2V2-AS1, VCAN-AS1, MDC1-AS1, LINC01852, LINC02465, NIHCOLE, LOC107987479, DINOL, KRT7-AS, LOC111589215, LNCRNA-ATB, DUS4L-BCAP29, H3P42
